# hsa-miR-1269

Organism: Homo sapiens
Source: Harmonizome dataset TargetScan Predicted Conserved microRNA Targets
Set type: microRNA
Association: target gene-microRNA associations predicted using conserved miRNA seed sequences
Measurement: association by computational motif search

microRNA 1269a. microRNAs (miRNAs) are short (20-24 nt) non-coding RNAs that are involved in post-transcriptional regulation of gene expression in multicellular organisms by affecting both the stability and translation of mRNAs. miRNAs are transcribed by RNA polymerase II as part of capped and polyadenylated primary transcripts (pri-miRNAs) that can be either protein-coding or non-coding. The primary transcript is cleaved by the Drosha ribonuclease III enzyme to produce an approximately 70-nt stem-loop precursor miRNA (pre-miRNA), which is further cleaved by the cytoplasmic Dicer ribonuclease to generate the mature miRNA and antisense miRNA star (miRNA*) products. The mature miRNA is incorporated into a RNA-induced silencing complex (RISC), which recognizes target mRNAs through imperfect base pairing with the miRNA and most commonly results in translational inhibition or destabilization of the target mRNA. The RefSeq represents the predicted microRNA stem-loop. [provided by RefSeq, Sep 2009] (NCBI Entrez Gene Database, 100302177)

Genes (121):
- MXRA7 (matrix remodeling associated 7)
- PPP1R2 (protein phosphatase 1 regulatory inhibitor subunit 2)
- INTS6 (integrator complex subunit 6)
- YTHDC1 (YTH N6-methyladenosine RNA binding protein C1)
- USP9X (ubiquitin specific peptidase 9 X-linked)
- BMPER (BMP binding endothelial regulator)
- MIX23 (mitochondrial matrix import factor 23)
- FBXO11 (F-box protein 11)
- FOXO1 (forkhead box O1)
- BHLHE22 (basic helix-loop-helix family member e22)
- GGT5 (gamma-glutamyltransferase 5)
- ZNF70 (zinc finger protein 70)
- TRAF3 (TNF receptor associated factor 3)
- NR3C2 (nuclear receptor subfamily 3 group C member 2)
- DAZ4 (deleted in azoospermia 4)
- DAZ2 (deleted in azoospermia 2)
- AGAP1 (ArfGAP with GTPase domain, ankyrin repeat and PH domain 1)
- DAZ3 (deleted in azoospermia 3)
- DAZ1 (deleted in azoospermia 1)
- CSTPP1 (centriolar satellite-associated tubulin polyglutamylase complex regulator 1)
- DAZL (deleted in azoospermia like)
- ZNRF2 (zinc and ring finger 2)
- LRRC59 (leucine rich repeat containing 59)
- VTA1 (vesicle trafficking 1)
- DLGAP4 (DLG associated protein 4)
- SPATS2L (spermatogenesis associated serine rich 2 like)
- DDX5 (DEAD-box helicase 5)
- ZNF706 (zinc finger protein 706)
- WLS (Wnt ligand secretion mediator)
- ZNF280C (zinc finger protein 280C)
- LENG9 (leukocyte receptor cluster member 9)
- MAPK1 (mitogen-activated protein kinase 1)
- DYRK1A (dual specificity tyrosine phosphorylation regulated kinase 1A)
- CDC40 (cell division cycle 40)
- AFAP1 (actin filament associated protein 1)
- APPBP2 (amyloid beta precursor protein binding protein 2)
- NECAB1 (N-terminal EF-hand calcium binding protein 1)
- RIT1 (Ras like without CAAX 1)
- SLC30A8 (solute carrier family 30 member 8)
- RBM4 (RNA binding motif protein 4)
- CBL (Cbl proto-oncogene)
- LHX1 (LIM homeobox 1)
- ZNF385A (zinc finger protein 385A)
- DACT1 (dishevelled binding antagonist of beta catenin 1)
- IQSEC1 (IQ motif and Sec7 domain ArfGEF 1)
- SOX6 (SRY-box transcription factor 6)
- UBE2W (ubiquitin conjugating enzyme E2 W)
- CHP1 (calcineurin like EF-hand protein 1)
- NFX1 (nuclear transcription factor, X-box binding 1)
- ONECUT1 (one cut homeobox 1)
- RIOX2 (ribosomal oxygenase 2)
- STIM1 (stromal interaction molecule 1)
- ZNF319 (zinc finger protein 319)
- PHF21A (PHD finger protein 21A)
- TBKBP1 (TBK1 binding protein 1)
- TBL1XR1 (TBL1X/Y related 1)
- EPHA7 (EPH receptor A7)
- USP9Y (ubiquitin specific peptidase 9 Y-linked)
- NSFL1C (NSFL1 cofactor)
- CCND2 (cyclin D2)
- VPS13B (vacuolar protein sorting 13 homolog B)
- RAB3GAP2 (RAB3 GTPase activating non-catalytic protein subunit 2)
- BTG1 (BTG anti-proliferation factor 1)
- RBBP5 (RB binding protein 5, histone lysine methyltransferase complex subunit)
- EIF2S1 (eukaryotic translation initiation factor 2 subunit alpha)
- LBX2 (ladybird homeobox 2)
- UBFD1 (ubiquitin family domain containing 1)
- SASH1 (SAM and SH3 domain containing 1)
- BEND4 (BEN domain containing 4)
- ESRP2 (epithelial splicing regulatory protein 2)
- RTKN2 (rhotekin 2)
- ADD2 (adducin 2)
- TMX3 (thioredoxin related transmembrane protein 3)
- TAFA5 (TAFA chemokine like family member 5)
- GRSF1 (G-rich RNA sequence binding factor 1)
- EN2 (engrailed homeobox 2)
- RAP1B (RAP1B, member of RAS oncogene family)
- STK4 (serine/threonine kinase 4)
- CUEDC1 (CUE domain containing 1)
- RBMS3 (RNA binding motif single stranded interacting protein 3)
- ATRX (ATRX chromatin remodeler)
- GABRE (gamma-aminobutyric acid type A receptor subunit epsilon)
- WNT10A (Wnt family member 10A)
- STAG3L4 (STAG3 cohesin complex component like 4 (pseudogene))
- RANBP10 (RAN binding protein 10)
- ANKRD28 (ankyrin repeat domain 28)
- DACH1 (dachshund family transcription factor 1)
- HES7 (hes family bHLH transcription factor 7)
- MOBP (myelin associated oligodendrocyte basic protein)
- RAB2A (RAB2A, member RAS oncogene family)
- SPTB (spectrin beta, erythrocytic)
- CUX2 (cut like homeobox 2)
- KLF3 (KLF transcription factor 3)
- PHOX2B (paired like homeobox 2B)
- MEF2D (myocyte enhancer factor 2D)
- BAHD1 (bromo adjacent homology domain containing 1)
- RBM14 (RNA binding motif protein 14)
- NOS1AP (nitric oxide synthase 1 adaptor protein)
- CACNA1E (calcium voltage-gated channel subunit alpha1 E)
- GNAI2 (G protein subunit alpha i2)
- CREBZF (CREB/ATF bZIP transcription factor)
- NLN (neurolysin)
- NXPE3 (neurexophilin and PC-esterase domain family member 3)
- GRB2 (growth factor receptor bound protein 2)
- FZD5 (frizzled class receptor 5)
- FNBP1 (formin binding protein 1)
- NUFIP2 (nuclear FMR1 interacting protein 2)
- GNAT1 (G protein subunit alpha transducin 1)
- RNF41 (ring finger protein 41)
- SETD7 (SET domain containing 7, histone lysine methyltransferase)
- SLC24A2 (solute carrier family 24 member 2)
- MTDH (metadherin)
- VAPA (VAMP associated protein A)
- KCNN3 (potassium calcium-activated channel subfamily N member 3)
- KIAA1549L (KIAA1549 like)
- RC3H1 (ring finger and CCCH-type domains 1)
- RIMBP2 (RIMS binding protein 2)
- VANGL1 (VANGL planar cell polarity protein 1)
- LDLRAD2 (low density lipoprotein receptor class A domain containing 2)
- CBX5 (chromobox 5)
- LRP6 (LDL receptor related protein 6)

Link: http://www.targetscan.org/cgi-bin/targetscan/vert_70/targetscan.cgi?mirg=hsa-miR-1269
